Gene list: forebrain midbrain boundary neural plate
Species: Danio rerio
Database: FishEnrichr library Anatomy GeneRIF Predicted zscore
Set type: genes predicted for the term from their co-expression with genes already linked to it

Genes (56):
- vrtn (vertebrae development associated)
- vox (ventral homeobox)
- sox11b (SRY-box transcription factor 11b)
- tp53 (tumor protein p53)
- ddx27 (DEAD-box helicase 27)
- pou5f3 (POU domain, class 5, transcription factor 3)
- akap12b (A-kinase anchoring protein 12b)
- tbxta (T-box transcription factor Ta)
- fbl (fibrillarin rRNA 2'-O-methyltransferase)
- uhrf1 (ubiquitin-like with PHD and ring finger domains 1)
- tbx16 (T-box transcription factor 16)
- eve1 (even-skipped-like1)
- fgfr1a (fibroblast growth factor receptor 1a)
- gsc (goosecoid)
- ccnd1 (cyclin D1)
- etv4 (ETS variant transcription factor 4)
- foxi1 (forkhead box i1)
- otx2a (orthodenticle homeobox 2a)
- tdgf1 (teratocarcinoma-derived growth factor 1)
- mych (myelocytomatosis oncogene homolog)
- rbmx (RNA binding motif protein X-linked)
- sall4 (spalt-like transcription factor 4)
- bmp2b (bone morphogenetic protein 2b)
- chrd (chordin)
- fgf3 (fibroblast growth factor 3)
- her7 (hairy and enhancer of split related-7)
- smarca4a (SWI/SNF related BAF chromatin remodeling complex subunit ATPase 4a)
- ddx39ab (DExD-box helicase 39Ab)
- snai1a (snail family zinc finger 1a)
- gpc4 (glypican 4)
- irx7 (iroquois homeobox 7)
- ctcf (CCCTC-binding factor (zinc finger protein))
- cdx4 (caudal type homeobox 4)
- hdac1 (histone deacetylase 1)
- cyp26a1 (cytochrome P450 family 26 subfamily A member 1)
- foxa3 (forkhead box A3)
- has2 (hyaluronan synthase 2)
- vangl2 (VANGL planar cell polarity protein 2)
- chd7 (chromodomain helicase DNA binding protein 7)
- dld (deltaD)
- stm (starmaker)
- her1 (hairy-related 1)
- rac1a (Rac family small GTPase 1a)
- alcamb (activated leukocyte cell adhesion molecule b)
- dvl2 (dishevelled segment polarity protein 2)
- apela (apelin receptor early endogenous ligand)
- sfrp1a (secreted frizzled-related protein 1a)
- crabp2b (cellular retinoic acid binding protein 2, b)
- wnt8-2 (protein Wnt-8a ORF2)
- metap2b (methionyl aminopeptidase 2b)
- her5 (hairy-related 5)
- smo (smoothened, frizzled class receptor)
- sae1 (SUMO1 activating enzyme subunit 1)
- wnt5b (wingless-type MMTV integration site family, member 5b)
- hes3 (hes family bHLH transcription factor 3)
- etv5b (ETS variant transcription factor 5b)
